Organism: Candidozyma auris
Source: Gene Ontology annotations
Aspect: molecular function
Evidence codes: IEA electronic annotation

Genes annotated directly (1):
- CJI97_005222: enables, IEA

Further genes annotated to more specific terms (5):
B9J08_000405, B9J08_000982, CJI97_000405, CJI97_001001, CJI97_005594

GO term: voltage-gated monoatomic anion channel activity
Enables the transmembrane transfer of an anion by a voltage-gated channel. An anion is a negatively charged ion. A voltage-gated channel is a channel whose open state is dependent on the voltage across the membrane in which it is embedded.
Identifier: GO:0008308
Parent terms: is a voltage-gated monoatomic ion channel activity; is a monoatomic anion channel activity
Child terms with annotated genes: voltage-gated chloride channel activity (5)
